Organism: Schizosaccharomyces pombe
Source: Gene Ontology annotations
Aspect: biological process
Evidence codes: IBA biological aspect of ancestor; IMP mutant phenotype

Genes annotated directly (3):
- bqt1 (bouquet formation protein Bqt1): involved in, IMP PMID:16303567
- ubi4 (ubiquitin): involved in, IMP PMID:10623474
- moa1 (meikin): involved in, IMP PMID:16303567

Genes annotated directly: involved in, IBA (6):
- alp16 (gamma tubulin complex GCP6 subunit Alp16)
- alp4 (gamma tubulin complex GCP2 subunit Alp4)
- alp6 (gamma tubulin complex GCP3 subunit Alp6)
- gfh1 (gamma tubulin complex GCP4 subunit Gfh1)
- mod21 (gamma tubulin complex GCP5 subunit Mod21)
- ssb1 (DNA replication factor A subunit Ssb1)

Further genes annotated to more specific terms (201):
rlp1, ssm4, dam1, sos7, mug65, fbh1, atf1, pli1, tel1, mis12, rad55, mcp6, spc19, agn2, meu13, cds1, mek1, kms1, mad2, jnm1, dad4, ntp1, rad57, spn7, dlc1,
nuf2, duo1, rdh54, bqt4, rad21, mug56, myo1, crs1, ase1, spo6, arp10, klp2, chk1, slp1, hhp1, dad5, wpl1, mcp7, pit1, spc25, rdl1, spc7, psy1, cdc2, rad54,
dbl2, mde10, ctp1, arp1, cdc13, sst4, mcm2, csm1, cut2, meu10, mal3, isp3, cam1, cut7, pms1, mlh1, rem1, psm3, dis1, spc34, mug27, mde4, mes1, plo1, paa1,
hus1, swi5, skp1, tps1, mis13, mfr1, cam2, vps1301, rec8, mok13, dic1, spo7, hta1, dms1, pik3, vps17, gtb1, dad3, ypt2, ark1, bgs2, raf1, mug20, mcm5, sec9,
msh3, rec6, spo3, rec24, sgo1, ndc80, cut1, rik1, syb1, dmc1, sad1, hse1, dad1, spn6, ypt3, spo14, csi1, mus81, spo4, eme1, nse1, meu14, hhp2, rec7, rec15,
dlc2, spo15, chs1, rad3, sfr1, hrk1, fml1, sar1, gas4, top2, rgf2, alp14, cdc31, rec11, mhf2, mcm6, spo5, bub1, pkl1, cda1, meu32, nnf1, cnd1, hop1, rap1,
mok14, bqt3, rad50, sec8, eng2, pds5, rec12, hta2, alp7, rec25, mph1, exo1, mde3, rad1, dhc1, mok12, num1, rec27, dad2, rec10, ask1, rad51, mto1, npg1, bqt2,
spo13, spn2, swi6, ppa2, spc24, aah3, mug5, mre11, spo2, vps5, sgo2, ccq1, taz1, mcm3, spn5, dli1, sec2, mcm7, mde2, nbs1, par1, rad16, spo20, mhf1, pcr1,
mcm4

GO term: meiotic cell cycle
Progression through the phases of the meiotic cell cycle, in which canonically a cell replicates to produce four offspring with half the chromosomal content of the progenitor cell via two nuclear divisions.
Identifier: GO:0051321
Parent terms: is a cell cycle; is a reproductive process; part of sexual reproduction
Child terms with annotated genes: sexual sporulation (52); meiotic cell cycle process (203)
